Signature: Lymphoma_Chng09_290genes
Species: Homo sapiens
Database: GeneSigDB
Description: Table S5a. Differentially expressed genes between MALT with and without translocations involving MALT1-Genes Upregulated in MALT1 Translocated Cases
Tissue: Lymphoma
Study organism: Human
Platform: affy_U133Plus2
Source paper: PMID 18974375, TableS5a1

Genes (185):
CD37, LFNG, SP140L, SPIB, RRAS2, SKIL, STX7, BLK, RP11-413B19.2, RP11-796E2.4, FOXE1, MYEF2, MRNIP, SESN3, AL592284.1, PHRF1, SLC14A1, KB-431C1.4, SIPA1, RP11-285F7.2, TMEM154, AC005083.1, NAPSB, MMP11, ARHGAP24,
RP11-445F6.2, SAV1, NIBAN3, CSE1L, NIPSNAP3B, KCNH3, AC073072.5, GRAP, DDAH2, FUBP1, SNN, TRAF4, ZNF81, RP1-66N13.3, CD70, PHB1, NFKBID, EFCAB13, CD1C, SINHCAF, BBS4, RUBCNL, ZNF587, ARHGAP9, GALT,
PWWP2B, SP110, LY86, MGAT5, RIPOR2, IGHV5-78, PLD4, CD1D, VPREB3, CERS4, RAB9B, DEPDC5, ABCB8, ANKRD10, AC069281.1, ASB16-AS1, ABI3, SELENOH, IGHM, PAWR, QRSL1, FCRL2, TNFSF9, CCDC102A, RIPOR1,
APEX2, ZNF589, LTBP4, ZNF75A, MAP4K2, PIAS4, BANK1, ABHD6, PAX5, SAR1A, LYL1, TLR6, SCAF4, DENND11, ZSCAN18, CAPZA1, SWAP70, TTN, ALOX5, IL9R, UBE2I, UTY, ABCB4, JAM3, TSPAN33,
SH2D3C, BIN1, PKIG, FBXO16, MIR142, NCR3, CAMK2G, SHISAL2A, C12orf76, AC084018.1, REL, HEATR6, LRWD1, SIGLEC10, MAST4, AC068353.1, PARVG, BCL11A, DEXI, ZNF607, MAP3K1, DDX51, HDAC6, CCDC50, ARHGAP5,
ADAMTS6, MALT1, RASSF3, LTB, RASGRP2, RP11-277L2.3, FMNL3, ZNF286A, KYAT1, TMEM273, COL4A3, INKA1, TMEM86B, CCR6, CXCR4, AC090774.1, CNR1, JADE2, INPP5D, FCRL3, TNFRSF10A, CHD7, SLC35G3, SP140, RILPL2,
CYP2U1, PSD4, CELSR1, RP11-347C12.2, STAT6, MTAP, MARCKS, TLR10, AC139495.1, SLC27A6, PMS2P9, BEND5, LYN, CLLU1, ARID1B, FLI1, RTN4IP1, AUTS2, RRP12, CD24P4, STRBP, ANGPTL6, ZNF542P, DMRTC1, SEMA7A,
PLEC, TRAF5, PLEKHM1, KLHL20, FADS3, GGA2, IPCEF1, MIR101-1, SMARCB1, TRAF3IP2
